# PMC3470785-NIHMS377161-supplement-3.pdf-237-RXRA RXRA

Organism: Homo sapiens
Source: Enrichr library Rummagene transcription factors
Set type: gene sets mined from supplementary tables of open-access papers
Resource: https://rummagene.com/

Genes (38):
SNRPE, FAT2, GCM2, EMC8, TEK, ANTKMT, SELPLG, SHOC2, CREBL2, CPT1A, DIRAS2, NAXE, SNN, ACP4, PPARA, GMEB1, DGCR6L, IL16, EME1, WDR53, DGCR6, KCNE4, EDARADD, GC, SFXN1,
TIAM2, MARCKS, SEMA3B, WIPF2, DNAJB9, TCOF1, THRB, PLXNB1, LAMA5, NIFK, LRP11, MRPL39, LRRN3

Study: PMC3470785
